Organism: Rattus norvegicus
Source: Rat Genome Database disease ontology annotations
Evidence codes: ISO sequence orthology; ISS sequence or structural similarity

Genes annotated directly (24):
- A4galt (alpha 1,4-galactosyltransferase): ISO from CTD PMID:11482875
- Arid1a (AT-rich interaction domain 1A): ISO from CTD PMID:23143597
- Bbc3 (Bcl-2 binding component 3): ISO from CTD PMID:18573879
- Bcl2l2 (Bcl2-like 2): ISO PMID:28094768
- Btk (Bruton tyrosine kinase): ameliorates, ISO PMID:30546948 | treatment, ISO PMID:28474336
- Calr (calreticulin): treatment, ISO PMID:10961892; ISO PMID:9858521
- Cct6b (chaperonin containing TCP1 subunit 6B): ISO from CTD PMID:23143597
- Cd40 (CD40 molecule): treatment, ISO PMID:9192773
- Cd79b (CD79b molecule): treatment, ISO PMID:17374736
- Ftcd (formimidoyltransferase cyclodeaminase): ISO from CTD PMID:23143597
- Gna13 (G protein subunit alpha 13): ISO from CTD PMID:23143597
- Id3 (inhibitor of DNA binding 3): ISO from CTD PMID:23143595
- Mir21 (microRNA 21): treatment, ISO PMID:27991481
- Mir23b (microRNA 23b): treatment, ISO PMID:27991481
- Mllt11 (MLLT11, transcription factor 7 cofactor): ISO from CTD PMID:31587870
- Myc (MYC proto-oncogene, bHLH transcription factor): ISO from CTD; ISO from OMIM; ISO from ClinVar PMID:25741868; 3 more
- Pbx1 (PBX homeobox 1): ISO from CTD PMID:17244677
- Pc (pyruvate carboxylase): ISO from CTD PMID:23143597
- Pik3r1 (phosphoinositide-3-kinase regulatory subunit 1): ISO from CTD PMID:23143597
- Ret (ret proto-oncogene): ISO from CTD PMID:23143597
- Sall3 (spalt-like transcription factor 3): ISO from CTD PMID:23143597
- Sh2d1a (SH2 domain containing 1A): ISO from ClinVar PMID:10549287
- Smarca4 (SWI/SNF related BAF chromatin remodeling complex subunit ATPase 4): ISO from CTD PMID:23143597
- Tcf3 (transcription factor 3): ISO from CTD PMID:17244677

Disease: Burkitt lymphoma
A mature B-cell neoplasm of B-cells found in the germinal center.
Identifier: DOID:8584
Synonyms: African lymphoma; BL; Burkitt's Leukemia; Burkitt's Lymphoma; Burkitt's Tumor; Burkitt's tumor or lymphoma
Parent terms: is a Epstein-Barr virus infectious disease; is a mature B-cell neoplasm
